GO term: purine nucleoside transmembrane transport
Species: Caenorhabditis elegans
Database: Gene Ontology annotations
Description: The process in which a purine nucleoside is transported across a membrane. A purine nucleoside is a purine base covalently bonded to a ribose or deoxyribose sugar.
Identifier: GO:0015860
Synonyms: purine nucleoside membrane transport
Parent terms: is a purine-containing compound transmembrane transport; is a nucleoside transmembrane transport
Aspect: biological process
Evidence codes: IEA electronic annotation

Genes annotated directly (2):
- ent-1 (Equilibrative nucleoside transporter 3): involved in, IEA
- ent-2 (Equilibrative nucleoside transporter 3): involved in, IEA
